Organism: Homo sapiens
Source: ENCORI (starBase), predicted sites supported by Argonaute CLIP-seq

Targets (269):
PISD, SH3GL1, SOX4, SH3PXD2B, INTS1, PLXNA1, PCDHGA3, MTFR1, PCDHGC4, RTF1, KIF1A, B3GAT1, ADAR, LARP4B, SGTA, MAFK, PIP4K2B, GPR3, WAPL, LPCAT1, MYEF2, EGR3, CRELD1, HNRNPK, TMEM43,
PHLPP2, AKR1B1, ING3, LRFN1, MAP2K7, MSI1, CDCA5, KIF3B, SLC7A1, FOXP1, SERTAD4, SMAD3, PARM1, ARHGAP35, TATDN2, DCAF7, MIDEAS, HDGF, RANGAP1, ANKRD50, MEX3A, LDLRAD2, EIF3B, PDLIM7, PTCH1,
PDPK1, PCDHGA12, MAFG, MED29, HMGB3, CDC6, CASP3, NSD2, PCDHGC5, MED22, ZNF217, XPO7, RAB1B, FJX1, PTPRF, SFXN1, AMMECR1L, INO80, ARHGAP39, EPN2, SYNGR2, IRAK1, TFAP4, TMBIM6, SIPA1L3,
SELENON, PPP1R9B, CHKB, NRGN, PCDHGA2, IBA57, GSC, PCDHGB2, CNN2, ASB7, PCDHGB4, POM121C, GLYR1, DNMBP, TOP1, CLN8, PHC2, PCDHGA1, PDSS2, PCDHGA8, GATA2, ORMDL3, THBS1, SLC35E1, CD82,
AC022384.1, FSCN1, G6PC3, FGFR1, CTDSP2, PRLR, VEGFA, SNX27, FKRP, TSC1, TRMT61A, ESYT2, BRPF3, PCDHGA9, CTDNEP1, CADM4, DDX28, PCDHGA11, SLC29A2, IGF2BP2, CARD10, STC2, ZBTB7B, ADCY1, POLR1A,
N4BP1, JDP2, MTF1, AFAP1, SRC, NSMF, IGSF3, ELAVL2, SLC35F2, IST1, BSG, ZNF512B, GATAD2A, PHLDA1, GRAP, FAM53B, CORO1C, IFNLR1, PCDHGA5, KCTD2, ATP11A, ACLY, AC018809.3, LOXL2, RPL28,
P2RX6, CDV3, SLC38A12, B4GALT1, PEX10, U2AF2, PHF13, ANKRD52, NSDHL, MID1IP1, FGFBP3, AGPAT3, MAP4, EIF4G3, BCL9L, PPM1F, PCDHGA4, STAT3, RPS23, SGSH, KCNJ2, SYP, PTBP3, MNT, STK35,
POLR1E, HECTD3, PLCH1, RNGTT, PTPN9, TPD52L2, SNX5, ZNF710, LIPA, CYP26B1, CPLX1, ADM, CREB3L2, SYT7, GOLGA3, GABPB2, CLIP3, PCDHGA7, ZMIZ2, SERBP1, ATXN2L, THRA, SIK1, TMEM248, DCP2,
NDN, SLC9A1, NALF2, G6PD, SEPHS1, IQSEC1, HOXB6, NPLOC4, MEF2D, SDC1, RAP2B, SRF, ADRA2C, DIAPH1, PCDHGC3, PCDHGB6, PCDHGB1, FOXK1, NFIC, CLASP1, CHRNA2, PCDHGB7, DKK3, CENPB, COL12A1,
JUN, TRRAP, DCUN1D2, PCDHGB3, NIPA1, NCDN, SMCR8, NUP62, MLLT1, PCDHGA6, DGCR8, DCAF15, HOXB8, ATP9A, PCDHGA10, KMT5A, CYFIP2, ID1, PCDHGB5, LRRC14, NRARP, MMP24, RBM38, TAF5L, SETDB1,
SFXN5, DNM2, MAPK8IP2, SPECC1L, ACTN4, NUP160, TNFRSF10C, VMA21, IL17RE, IP6K1, DAZAP1, PSAP, SWT1, FAM107A, WIZ, RNF216, BARHL1, ELL, CDKN1C

microRNA: hsa-miR-1249-3p
